Organism: Homo sapiens
Source: miEAA, miRTarBase mature

microRNAs (9):
- hsa-miR-16-5p
- hsa-miR-125b-5p
- hsa-miR-183-5p
- hsa-miR-15a-5p
- hsa-miR-195-5p
- hsa-miR-505-3p
- hsa-miR-15b-5p
- hsa-miR-423-5p
- hsa-miR-24-3p

microRNA set: C15orf39
